cellular response to chromate
Pseudomonas aeruginosa PAO1, Gene Ontology annotations

Any process that results in a change in state or activity of a cell (in terms of movement, secretion, enzyme production, gene expression, etc.) as a result of a chromate stimulus.

Identifier: GO:0071247
Parent terms: is a response to chromate; is a cellular response to oxygen-containing compound
Aspect: biological process
Evidence codes: IMP mutant phenotype

Genes annotated directly (2):
- ruvB (Holliday junction ATP-dependent DNA helicase RuvB): involved in, IMP PMID:16105671
- recG (ATP-dependent DNA helicase RecG): involved in, IMP PMID:16105671
